# GO0043409 negative regulation of mapk cascade

Organism: Mus musculus
Source: miEAA, miRWalk GO mature

microRNAs (26):
- mmu-let-7b-5p
- mmu-miR-103-3p
- mmu-miR-107-3p
- mmu-miR-128-3p
- mmu-miR-133a-3p
- mmu-miR-137-3p
- mmu-miR-149-5p
- mmu-miR-15a-5p
- mmu-miR-17-5p
- mmu-miR-19b-3p
- mmu-miR-1a-3p
- mmu-miR-223-3p
- mmu-miR-24-3p
- mmu-miR-26a-5p
- mmu-miR-297a-5p
- mmu-miR-301b-3p
- mmu-miR-30e-5p
- mmu-miR-324-3p
- mmu-miR-340-5p
- mmu-miR-34b-5p
- mmu-miR-362-5p
- mmu-miR-425-5p
- mmu-miR-541-5p
- mmu-miR-758-3p
- mmu-miR-7b-5p
- mmu-miR-9-5p
